# synaptic vesicle priming

Organism: Bos taurus
Source: Gene Ontology annotations
Aspect: biological process
Evidence codes: IBA biological aspect of ancestor; IEA electronic annotation

A process that converts synaptic vesicles to a state of competence for calcium triggered fusion with the active zone membrane by bringing the two membranes into very close proximity. Priming typically (but not always) occurs after docking (Jahn and Fasshauer, 2012). Primed vesicles are also capable of spontaneously fusing with the active zone membrane.

Genes annotated directly (2):
- SNCA (synuclein alpha): involved in, IEA; IBA
- SV2A (synaptic vesicle glycoprotein 2A): involved in, IBA; IEA

Genes annotated directly: involved in, IBA (5):
- RIMS1 (regulating synaptic membrane exocytosis 1)
- SNAP47 (synaptosome associated protein 47)
- SNAP25 (synaptosome associated protein 25)
- OTOF (otoferlin)
- SNAP29 (synaptosome associated protein 29)

Identifier: GO:0016082
Parent terms: is a protein-containing complex assembly; is a exocytic process; part of synaptic vesicle exocytosis
